Organism: Mus musculus
Source: miEAA, GO Annotations indirect mature

microRNAs (207):
mmu-miR-669h-3p, mmu-miR-384-3p, mmu-miR-335-3p, mmu-miR-210-3p, mmu-miR-1955-3p, mmu-miR-298-5p, mmu-miR-1306-3p, mmu-miR-208a-3p, mmu-miR-495-3p, mmu-miR-34a-5p, mmu-miR-128-3p, mmu-miR-377-3p, mmu-miR-542-3p, mmu-miR-706, mmu-miR-687, mmu-miR-669e-5p, mmu-miR-338-3p, mmu-miR-3095-3p, mmu-miR-129-2-3p, mmu-miR-297b-3p, mmu-miR-590-3p, mmu-miR-126a-3p, mmu-miR-181a-5p, mmu-miR-568, mmu-miR-466d-3p,
mmu-miR-1306-5p, mmu-miR-3064-5p, mmu-miR-665-3p, mmu-miR-674-5p, mmu-miR-143-5p, mmu-miR-300-3p, mmu-miR-211-5p, mmu-miR-31-5p, mmu-miR-129-1-3p, mmu-let-7b-5p, mmu-miR-26a-5p, mmu-miR-686, mmu-miR-327, mmu-miR-425-5p, mmu-miR-30e-5p, mmu-miR-20b-5p, mmu-miR-455-3p, mmu-miR-499-5p, mmu-miR-705, mmu-miR-1897-5p, mmu-miR-466f-3p, mmu-miR-329-3p, mmu-miR-29b-3p, mmu-miR-107-3p, mmu-miR-363-5p,
mmu-miR-491-5p, mmu-miR-101b-3p, mmu-miR-10a-5p, mmu-miR-122-5p, mmu-miR-302a-3p, mmu-miR-101a-3p, mmu-miR-5121, mmu-miR-3085-3p, mmu-miR-5104, mmu-miR-146a-3p, mmu-miR-136-5p, mmu-miR-3572-3p, mmu-miR-1896, mmu-miR-190a-5p, mmu-miR-290a-5p, mmu-miR-3067-5p, mmu-miR-297a-5p, mmu-miR-694, mmu-miR-1894-5p, mmu-miR-1192, mmu-miR-148a-3p, mmu-miR-140-5p, mmu-miR-466a-3p, mmu-miR-374b-5p, mmu-miR-129-5p,
mmu-miR-1839-5p, mmu-miR-362-5p, mmu-miR-410-3p, mmu-miR-466e-3p, mmu-miR-152-3p, mmu-miR-139-5p, mmu-miR-742-3p, mmu-miR-709, mmu-miR-185-5p, mmu-miR-133a-3p, mmu-miR-1943-5p, mmu-miR-324-3p, mmu-miR-466n-3p, mmu-miR-669k-3p, mmu-miR-466c-3p, mmu-miR-875-5p, mmu-miR-653-5p, mmu-miR-759, mmu-miR-106a-5p, mmu-miR-5101, mmu-miR-466o-3p, mmu-miR-27a-3p, mmu-miR-466b-3p, mmu-miR-375-3p, mmu-miR-22-3p,
mmu-miR-466d-5p, mmu-miR-23a-3p, mmu-miR-669f-3p, mmu-miR-7b-5p, mmu-miR-3087-3p, mmu-miR-124-3p, mmu-miR-15a-5p, mmu-miR-186-5p, mmu-miR-181d-5p, mmu-miR-19b-3p, mmu-miR-292a-5p, mmu-miR-449a-5p, mmu-miR-7a-5p, mmu-miR-291b-3p, mmu-miR-301b-3p, mmu-miR-3082-5p, mmu-miR-150-5p, mmu-miR-125b-1-3p, mmu-miR-106b-5p, mmu-miR-3059-5p, mmu-miR-206-3p, mmu-miR-543-3p, mmu-miR-669n, mmu-miR-3089-5p, mmu-miR-138-5p,
mmu-miR-344d-3p, mmu-miR-125a-5p, mmu-miR-804, mmu-miR-690, mmu-miR-1958, mmu-miR-1b-5p, mmu-miR-181b-5p, mmu-miR-208b-3p, mmu-miR-466p-3p, mmu-miR-16-5p, mmu-miR-155-5p, mmu-miR-1903, mmu-miR-1199-5p, mmu-miR-34c-5p, mmu-miR-145a-5p, mmu-miR-3963, mmu-miR-466l-3p, mmu-miR-3082-3p, mmu-miR-3473a, mmu-miR-883b-5p, mmu-miR-33-5p, mmu-miR-1195, mmu-miR-692, mmu-miR-431-5p, mmu-miR-5129-5p,
mmu-miR-29c-3p, mmu-miR-467g, mmu-miR-3968, mmu-miR-20a-5p, mmu-miR-3108-5p, mmu-miR-24-3p, mmu-miR-93-5p, mmu-miR-126a-5p, mmu-miR-149-5p, mmu-miR-3473d, mmu-miR-17-5p, mmu-miR-346-5p, mmu-miR-882, mmu-miR-339-5p, mmu-miR-23b-3p, mmu-miR-146a-5p, mmu-miR-340-5p, mmu-miR-342-3p, mmu-miR-143-3p, mmu-miR-181c-5p, mmu-miR-223-3p, mmu-miR-369-3p, mmu-miR-466l-5p, mmu-miR-29a-3p, mmu-miR-541-5p,
mmu-miR-758-3p, mmu-miR-466q, mmu-miR-203-3p, mmu-miR-467f, mmu-miR-466i-3p, mmu-miR-466m-3p, mmu-miR-199a-5p, mmu-miR-466k, mmu-miR-148b-3p, mmu-miR-466i-5p, mmu-miR-132-3p, mmu-miR-1a-3p, mmu-miR-10b-5p, mmu-miR-3470a, mmu-miR-1264-3p, mmu-miR-2861, mmu-miR-34b-5p, mmu-miR-3109-3p, mmu-miR-27b-3p, mmu-miR-195a-5p, mmu-miR-17-3p, mmu-miR-664-3p, mmu-miR-204-5p, mmu-miR-362-3p, mmu-miR-344e-3p,
mmu-miR-3967, mmu-miR-1929-5p, mmu-miR-9-5p, mmu-miR-5135, mmu-miR-26b-5p, mmu-miR-144-3p, mmu-miR-218-5p

microRNA set: histone deacetylase binding (GO:0042826)
